GO term: ATP generation from poly-ADP-D-ribose
Species: Caenorhabditis elegans
Database: Gene Ontology annotations
Description: The process of generating ATP in the nucleus from poly-ADP-D-ribose. Nuclear ATP generation is required for extensive chromatin remodeling events that are energy-consuming.
Identifier: GO:1990966
Parent terms: is a macromolecule metabolic process; is a ATP metabolic process
Aspect: biological process
Evidence codes: IBA biological aspect of ancestor

Genes annotated directly (2):
- parg-1 (Poly(ADP-ribose) glycohydrolase 1;poly(ADP-ribose) glycohydrolase): involved in, IBA
- parg-2 (Poly(ADP-ribose) glycohydrolase 2): involved in, IBA
